GO term: ribosome
Species: Saccharomyces cerevisiae S288C
Database: Gene Ontology annotations
Description: An intracellular organelle, about 200 A in diameter, consisting of RNA and protein. It is the site of protein biosynthesis resulting from translation of messenger RNA (mRNA). It consists of two subunits, one large and one small, each containing only protein and RNA. Both the ribosome and its subunits are characterized by their sedimentation coefficients, expressed in Svedberg units (symbol: S). Hence, the prokaryotic ribosome (70S) comprises a large (50S) subunit and a small (30S) subunit, while the eukaryotic ribosome (80S) comprises a large (60S) subunit and a small (40S) subunit. Two sites on the ribosomal large subunit are involved in translation, namely the aminoacyl site (A site) and peptidyl site (P site). Ribosomes from prokaryotes, eukaryotes, mitochondria, and chloroplasts have characteristically distinct ribosomal proteins.
Identifier: GO:0005840
Parent terms: is a intracellular membraneless organelle
Child terms with annotated genes: organellar ribosome (91); cytosolic ribosome (175); ribosomal subunit (241)
Aspect: cellular component
Evidence codes: IBA biological aspect of ancestor; IC inferred by curator; IDA direct assay; IEA electronic annotation; IMP mutant phenotype; IPI physical interaction; NAS non-traceable author statement; TAS traceable author statement

Genes annotated directly (24):
- GCD11 (translation initiation factor eIF2 subunit gamma): located in, IDA PMID:12008673
- TEF2 (translation elongation factor EF-1 alpha): located in, IDA PMID:12008673
- TRM112 (RNA methylation protein TRM112): located in, NAS PMID:17008308
- SUI2 (translation initiation factor eIF2 subunit alpha): located in, IDA PMID:12008673
- TIF1 (translation initiation factor eIF4A): located in, NAS PMID:10409745
- TEF4 (translation elongation factor EF1B gamma): located in, IDA PMID:12008673; TAS PMID:9841679
- PAB1 (polyadenylate-binding protein): located in, IDA PMID:8631901
- RRP12 (mRNA-binding protein RRP12): located in, TAS PMID:12067653
- RSM7 (mitochondrial 37S ribosomal protein uS7m RSM7): is active in, IBA
- MTQ2 (S-adenosylmethionine-dependent methyltransferase): located in, NAS PMID:17008308
- SED1 (Sed1p): located in, IDA PMID:12627396
- TEF1 (translation elongation factor EF-1 alpha): located in, IDA PMID:12008673
- CAM1 (translation elongation factor EF1B gamma): located in, IDA PMID:12008673
- YEF3 (translation elongation factor EF-3): located in, IDA PMID:9553076
- MKT1 (Mkt1p): located in, IPI PMID:15082763
- RPS5 (40S ribosomal protein uS7 RPS5): is active in, IBA
- CDC33 (translation initiation factor eIF4E): located in, NAS PMID:10409745
- PBP1 (Pbp1p): located in, IPI PMID:15082763
- SUI3 (translation initiation factor eIF2 subunit beta): located in, IDA PMID:12008673
- TIF4631 (translation initiation factor eIF4G): located in, NAS PMID:10409745
- EFB1 (translation elongation factor 1 subunit beta): located in, IDA PMID:12008673
- TIF4632 (translation initiation factor eIF4G): located in, NAS PMID:10409745
- TIF2 (translation initiation factor eIF4A): located in, NAS PMID:10409745
- ZUO1 (zuotin): located in, IDA PMID:17242366

Genes annotated directly: located in, IEA (165):
21S_RRNA, IMG1, IMG2, MNP1, MRP17, MRP2, MRP20, MRP21, MRP35, MRP4, MRP7, MRPL16, MRPL19, MRPL22, MRPL38, MRPL39, MRPL40, MRPL49, MRPL6, MRPL7, MRPL8, MRPL9, MRPS16, MRPS17, MRPS18,
MRPS28, MRPS5, MRPS8, MRPS9, MRX14, RDN18-1, RDN18-2, RDN25-1, RDN25-2, RDN37-1, RDN37-2, RDN5-1, RDN5-2, RDN5-3, RDN5-4, RDN5-5, RDN5-6, RDN58-1, RDN58-2, RML2, RPL10, RPL11A, RPL11B, RPL12A, RPL12B,
RPL13A, RPL13B, RPL14A, RPL14B, RPL15A, RPL15B, RPL17A, RPL17B, RPL18A, RPL18B, RPL19A, RPL19B, RPL20A, RPL20B, RPL21A, RPL21B, RPL22A, RPL22B, RPL23A, RPL23B, RPL25, RPL26A, RPL26B, RPL27A, RPL27B,
RPL28, RPL29, RPL2A, RPL2B, RPL3, RPL31A, RPL31B, RPL32, RPL33A, RPL33B, RPL34A, RPL34B, RPL35A, RPL35B, RPL36A, RPL36B, RPL37A, RPL37B, RPL38, RPL39, RPL40A, RPL40B, RPL41A, RPL41B, RPL42A,
RPL42B, RPL43A, RPL43B, RPL4A, RPL4B, RPL5, RPL6A, RPL6B, RPL9A, RPL9B, RPP1A, RPP1B, RPP2A, RPP2B, RPS0A, RPS0B, RPS11A, RPS11B, RPS12, RPS13, RPS14A, RPS14B, RPS15, RPS16A, RPS16B,
RPS17A, RPS17B, RPS18A, RPS18B, RPS19A, RPS19B, RPS1A, RPS1B, RPS2, RPS20, RPS21A, RPS21B, RPS22A, RPS22B, RPS24A, RPS24B, RPS26A, RPS26B, RPS27A, RPS27B, RPS28A, RPS28B, RPS29A, RPS29B, RPS30A,
RPS30B, RPS31, RPS4A, RPS4B, RPS6A, RPS6B, RPS7A, RPS7B, RPS8A, RPS8B, RSM10, RSM18, RSM19, RTC6, SWS2

Genes annotated directly: is active in, IBA | located in, IEA (7):
YML6 RPL16A RPS23A RPS23B MRPL23 MRPS12 RPL16B

Complexes and other annotated entities (10):
- DOM34-HBS1 ribosome dissociation complex: located in, IMP PMID:24424461
- Elongation Factor eEF1 complex, variant CAM1: located in, IDA PMID:12008673
- Elongation Factor eEF1 complex, variant TEF4: located in, IDA PMID:12008673
- Eukaryotic translation initiation factor 2 complex: located in, IDA PMID:12008673
- Eukaryotic translation initiation factor 4F complex, variant TIF4631: located in, NAS PMID:10409745
- Eukaryotic translation initiation factor 4F complex, variant TIF4632: located in, NAS PMID:10409745
- MKT1-PBP1 translation regulation complex: located in, IPI PMID:15082763
- MTQ2-TRM112 eRF1 methyltransferase complex: located in, NAS PMID:17008308
- Ribosome quality control complex: located in, IC
- RQT ribosome-associated quality control trigger complex: located in, IC PMID:28757607

Further genes annotated to more specific terms (95):
15S_RRNA, ANB1, ASC1, CBP3, CBP6, CBS1, CBS2, COX11, CUE2, CUE3, DOM34, EHD3, FAP1, FUN12, FYV4, GCN1, GCN2, GCN20, HEF3, HEL2, KGD4, LSG1, MAG2, MAP1, MHR1,
MOT2, MRP1, MRP10, MRP13, MRP49, MRP51, MRPL1, MRPL10, MRPL11, MRPL13, MRPL15, MRPL17, MRPL20, MRPL24, MRPL25, MRPL27, MRPL28, MRPL3, MRPL31, MRPL32, MRPL33, MRPL35, MRPL36, MRPL37, MRPL4,
MRPL44, MRPL50, MRPL51, MRPS35, MSS116, NAM9, PAT1, PET123, PPE1, PTH4, PUF6, QRI5, RKR1, RPL1A, RPL1B, RPL24A, RPL24B, RPL30, RPL7A, RPL7B, RPL8A, RPL8B, RPP0, RPS10A, RPS10B,
RPS25A, RPS25B, RPS3, RPS9A, RPS9B, RQC2, RQT4, RSM22, RSM23, RSM24, RSM25, RSM26, RSM27, RSM28, RSP5, SIS1, SLH1, UBI4, VAR1, YGR054W
